# PIPERONYL BUTOXIDE

Organism: Homo sapiens
Source: DSigDB
Evidence: ChEMBL activity

Targets (3):
- ALDH1A1 (aldehyde dehydrogenase 1 family member A1): Potency 10000.0 nM
- CYP3A4 (cytochrome P450 family 3 subfamily A member 4): Potency 501.2 nM
- TSHR (thyroid stimulating hormone receptor): Potency 31622.8 nM
